Organism: Homo sapiens
Source: Gene Ontology annotations
Aspect: biological process
Evidence codes: IDA direct assay; IEA electronic annotation; IMP mutant phenotype

Genes annotated directly (8):
- BCL3 (BCL3 transcription coactivator): involved in, IDA PMID:16384933
- ERCC5 (ERCC excision repair 5, endonuclease): involved in, IMP PMID:17208056
- DCUN1D3 (defective in cullin neddylation 1 domain containing 3): involved in, IDA PMID:18823379
- POLH (DNA polymerase eta): involved in, IDA PMID:17563354; IEA
- YY1 (YY1 transcription factor): involved in, IMP PMID:18026119; IEA
- BAK1 (BCL2 antagonist/killer 1): involved in, IEA
- MAP3K4 (mitogen-activated protein kinase kinase kinase 4): involved in, IMP PMID:9305639
- WRN (WRN RecQ like helicase): involved in, IDA PMID:17563354

Further genes annotated to more specific terms (2):
ST20, MDM2

GO term: response to UV-C
Any process that results in a change in state or activity of a cell or an organism (in terms of movement, secretion, enzyme production, gene expression, etc.) as a result of a UV-C radiation stimulus. UV-C radiation (UV-C light) spans the wavelengths 100 to 280 nm.
Identifier: GO:0010225
Synonyms: response to germicidal ultraviolet light stimulus; response to germicidal ultraviolet radiation stimulus; response to shortwave ultraviolet light stimulus; response to shortwave ultraviolet radiation stimulus; response to UV-C light stimulus; response to UV-C radiation stimulus
Parent terms: is a response to UV
Child terms with annotated genes: cellular response to UV-C (2)
